Organism: Homo sapiens
Source: Harmonizome dataset GeneRIF Biological Term Annotations
Set type: biological term
Association: gene-biological term associations from literature-supported statements describing functions of genes
Measurement: association by literature curation

Genes (2):
QTRT2, QTRT1

Gene set: qtrtd1
queuine tRNA-ribosyltransferase domain containing 1. This gene encodes a subunit of tRNA-guanine transglycosylase. tRNA-guanine transglycosylase is a heterodimeric enzyme complex that plays a critical role in tRNA modification by synthesizing the 7-deazaguanosine queuosine, which is found in tRNAs that code for asparagine, aspartic acid, histidine, and tyrosine. The encoded protein may play a role in the queuosine 5'-monophosphate salvage pathway. Alternatively spliced transcript variants encoding multiple isoforms have been observed for this gene. [provided by RefSeq, Feb 2012] (NCBI Entrez Gene Database, 79691)
